regulation of protein deacetylation
Homo sapiens, Harmonizome dataset GO Biological Process Annotations 2015

Any process that modulates the rate, frequency, or extent of protein deacetylation, the removal of an acetyl group from a protein amino acid. An acetyl group is CH3CO-, derived from acetic [ethanoic] acid. (Gene Ontology, GO_0090311)

Link: http://amigo.geneontology.org/amigo/term/GO:0090311
Set type: biological process

Genes (30):
BCL6 BRMS1 CAMK2D CTBP1 DYRK1A EP300 FNTA FOXP3 HDAC2 JDP2 KDM5A LPIN1 MAPK8 NCOR1 NIPBL PRKD1 PRKD2 RIPK3 SKI SPRED1 SPRED2 SREBF1 TADA3 TGFB1 TP53
TRPS1 UCN USP17L2 VEGFA ZNHIT1
